Organism: Macaca mulatta
Source: Gene Ontology annotations
Aspect: biological process
Evidence codes: IBA biological aspect of ancestor; IEA electronic annotation

Genes annotated directly (3):
- PARP9 (poly(ADP-ribose) polymerase family member 9): involved in, IEA
- CDC37 (cell division cycle 37, HSP90 cochaperone): involved in, IBA
- A0A5F7ZUX8: involved in, IBA

Further genes annotated to more specific terms (5):
- ARG1 (arginase 1)
- NLRC5 (NLR family CARD domain containing 5)
- OTOP1 (otopetrin 1)
- PARP14 (poly(ADP-ribose) polymerase family member 14)
- PTPN2 (protein tyrosine phosphatase non-receptor type 2)

GO term: regulation of type II interferon-mediated signaling pathway
Any process that modulates the rate, frequency or extent of an interferon-gamma-mediated signaling pathway.
Identifier: GO:0060334
Synonyms: regulation of immune interferon signaling pathway; regulation of interferon-gamma-mediated signaling pathway; regulation of interferon-gamma-mediated signalling pathway
Parent terms: is a regulation of cytokine-mediated signaling pathway; is a regulation of response to type II interferon
Regulates: regulates type II interferon-mediated signaling pathway
Child terms with annotated genes: positive regulation of type II interferon-mediated signaling pathway (2); negative regulation of type II interferon-mediated signaling pathway (4)
